Organism: Drosophila melanogaster
Source: FlyEnrichr library GO Biological Process 2018
Set type: genes annotated to a Gene Ontology biological process

Genes (71):
- SdhC (Succinate dehydrogenase, subunit C)
- SdhAL (Succinate dehydrogenase, subunit A (flavoprotein)-like)
- ND-MNLL (NADH dehydrogenase (ubiquinone) MNLL subunit)
- ND-19 (NADH dehydrogenase (ubiquinone) 19 kDa subunit)
- UQCR-14L (Ubiquinol-cytochrome c reductase 14 kDa subunit-like)
- COX7AL (Cytochrome c oxidase subunit 7A-like)
- COX5B (Cytochrome c oxidase subunit 5B)
- CG14757 (uncharacterized protein)
- Cyt-c-p (Cytochrome c proximal)
- ND-15 (NADH dehydrogenase (ubiquinone) 15 kDa subunit)
- RFeSP (Rieske iron-sulfur protein)
- UQCR-11L (Ubiquinol-cytochrome c reductase 11 kDa subunit-like)
- COX5A (Cytochrome c oxidase subunit 5A)
- Pmi (Pmi)
- cype (cyclope)
- COX4 (Cytochrome c oxidase subunit 4)
- ND-49 (NADH dehydrogenase (ubiquinone) 49 kDa subunit)
- DJ-1alpha (DJ-1alpha)
- COX6AL (Cytochrome c oxidase subunit 6A-like)
- ND-24 (NADH dehydrogenase (ubiquinone) 24 kDa subunit)
- COX7A (Cytochrome c oxidase subunit 7A)
- ND-ACP (NADH dehydrogenase (ubiquinone) acyl carrier protein)
- UQCR-11 (Ubiquinol-cytochrome c reductase 11 kDa subunit)
- CG12895 (uncharacterized protein)
- ND-13A (NADH dehydrogenase (ubiquinone) 13 kDa A subunit)
- COX4L (Cytochrome c oxidase subunit 4-like)
- ND-MLRQ (NADH dehydrogenase (ubiquinone) MLRQ subunit)
- ND-23 (NADH dehydrogenase (ubiquinone) 23 kDa subunit)
- ND-B15 (NADH dehydrogenase (ubiquinone) B15 subunit)
- ND-B17 (NADH dehydrogenase (ubiquinone) B17 subunit)
- levy (levy)
- UQCR-C2 (Ubiquinol-cytochrome c reductase core protein 2)
- ND-B14 (NADH dehydrogenase (ubiquinone) B14 subunit)
- ND-B18 (NADH dehydrogenase (ubiquinone) B18 subunit)
- ND-B22 (NADH dehydrogenase (ubiquinone) B22 subunit)
- Coq8 (Coenzyme Q8)
- COX5BL (Cytochrome c oxidase subunit 5B-like)
- SdhD (Succinate dehydrogenase, subunit D)
- COX7C (Cytochrome c oxidase subunit 7C)
- ND-20L (NADH dehydrogenase (ubiquinone) 20 kDa subunit-like)
- UQCR-14 (Ubiquinol-cytochrome c reductase 14 kDa subunit)
- ND-42 (NADH dehydrogenase (ubiquinone) 42 kDa subunit)
- Cyt-c1L (Cytochrome c1-like)
- ND-PDSW (NADH dehydrogenase (ubiquinone) PDSW subunit)
- ND-49L (NADH dehydrogenase (ubiquinone) 49 kDa subunit-like)
- SdhB (Succinate dehydrogenase, subunit B (iron-sulfur))
- ND-SGDH (NADH dehydrogenase (ubiquinone) SGDH subunit)
- ND-24L (NADH dehydrogenase (ubiquinone) 24 kDa subunit-like)
- ND-ASHI (NADH dehydrogenase (ubiquinone) ASHI subunit)
- ND-13B (NADH dehydrogenase (ubiquinone) 13 kDa B subunit)
- ND-20 (NADH dehydrogenase (ubiquinone) 20 kDa subunit)
- CIA30 (Complex I intermediate-associated protein, 30 kDa)
- UQCR-C1 (Ubiquinol-cytochrome c reductase core protein 1)
- AIF (Apoptosis inducing factor)
- Cyt-c-d (Cytochrome c distal)
- SdhA (Succinate dehydrogenase, subunit A (flavoprotein))
- UQCR-Q (Ubiquinol-cytochrome c reductase ubiquinone-binding protein)
- COX7CL (Cytochrome c oxidase subunit 7C-like)
- ND-51 (NADH dehydrogenase (ubiquinone) 51 kDa subunit)
- UQCR-6
- ND-B8 (NADH dehydrogenase (ubiquinone) B8 subunit)
- Coq7 (Coenzyme Q7)
- ND-51L2 (NADH dehydrogenase (ubiquinone) 51 kDa subunit-like 2)
- ND-B12 (NADH dehydrogenase (ubiquinone) B12 subunit)
- ox (oxen)
- Cyt-c1 (Cytochrome c1)
- SdhBL (Succinate dehydrogenase, subunit B (iron-sulfur)-like)
- ND-B16
- SdhCL (Succinate dehydrogenase, subunit C-like)
- ND-39 (NADH dehydrogenase (ubiquinone) 39 kDa subunit)
- ND-51L1 (NADH dehydrogenase (ubiquinone) 51 kDa subunit-like 1)

Gene list: mitochondrial ATP synthesis coupled electron transport (GO:0042775)
